GO term: establishment or maintenance of microtubule cytoskeleton polarity
Species: Candida parapsilosis CDC317
Database: Gene Ontology annotations
Description: Any cellular process that results in the specification, formation or maintenance of polarized microtubule-based cytoskeletal structures.
Identifier: GO:0030951
Parent terms: is a microtubule cytoskeleton organization; is a establishment or maintenance of cytoskeleton polarity
Aspect: biological process
Evidence codes: IEA electronic annotation

Genes annotated directly (1):
- CPAR2_201100 (uncharacterized protein): acts upstream of or within, IEA
